Organism: Homo sapiens
Source: Enrichr library Azimuth Cell Types 2021
Set type: marker genes of a cell type
Resource: https://azimuth.hubmapconsortium.org/

Genes (12):
ACRBP, CABP5, CMTM5, GET1, GP6, GP9, GRAP2, ITGA2B, MAP3K7CL, PF4, TMEM40, TUBB1

Gene set: Platelet/Megakaryocyte CL0000763
